BAAT (Homo sapiens): relations recorded in curated interaction databases

BAAT interacts with APC (IntAct/BioGRID) [PMID 24412244]; AURKA (IntAct/BioGRID) [PMID 24412244]; BCL10 (IntAct/BioGRID) [PMID 24412244]; BMP2K (IntAct) [PMID 35452674]; BUB1 (IntAct/BioGRID) [PMID 24412244]; CASP6 (IntAct) [PMID 32814053]; CDKN2A (IntAct/BioGRID) [PMID 24412244]; CTNNA1 (IntAct/BioGRID) [PMID 24412244]; DLC1 (IntAct/BioGRID) [PMID 24412244]; ERBB2 (IntAct/BioGRID) [PMID 24412244]; FBP1 (IntAct) [PMID 31515488]; FHL3 (IntAct) [PMID 31515488]; FSBP (BioGRID) [PMID 24412244]; GOLGA8DP (IntAct/BioGRID) [PMID 25416956]; GOLGA8EP (BioGRID) [PMID 25416956]; GOLGA8F (IntAct/BioGRID) [PMID 25416956]; GOLGA8G (IntAct) [PMID 25416956]; HIP1 (IntAct) [PMID 32814053]; HMOX2 (IntAct) [PMID 32814053]; KAT5 (IntAct) [PMID 32814053]; LAMP2 (IntAct) [PMID 32814053]; LMO3 (IntAct) [PMID 32814053]; MCC (IntAct/BioGRID) [PMID 24412244]; MLH1 (IntAct/BioGRID) [PMID 24412244]; MLH3 (IntAct/BioGRID) [PMID 24412244].
BAAT interacts with MUTYH (IntAct/BioGRID) [PMID 24412244]; ODC1 (IntAct/BioGRID) [PMID 24412244]; PDGFRL (IntAct/BioGRID) [PMID 24412244]; PEX5 (BioGRID) [PMID 20178365]; PPIA (IntAct) [PMID 32814053]; PRPF40A (IntAct) [PMID 32814053]; PTPRJ (IntAct/BioGRID) [PMID 24412244]; RAD54B (IntAct/BioGRID) [PMID 24412244]; RAN (IntAct) [PMID 32814053]; RB1 (IntAct/BioGRID) [PMID 24412244]; SERPINF1 (BioGRID) [PMID 33961781]; SETDB1 (IntAct) [PMID 32814053]; SH3GLB1 (IntAct) [PMID 32814053]; SLC7A11 (HPRD) [PMID 12763038]; SMAD4 (IntAct/BioGRID) [PMID 24412244]; SRC (IntAct/BioGRID) [PMID 24412244]; STAU1 (IntAct/BioGRID) [PMID 28514442, 33961781]; TP53 (BioGRID) [PMID 32807901]; YWHAG (IntAct) [PMID 32814053].